inositol catabolic process (GO:0019310)
Homo sapiens, miEAA, GO Annotations indirect mature

microRNAs (38):
hsa-miR-4755-3p, hsa-miR-588, hsa-miR-3663-5p, hsa-miR-6832-5p, hsa-miR-193b-5p, hsa-miR-541-3p, hsa-miR-654-5p, hsa-miR-92a-2-5p, hsa-miR-4781-3p, hsa-miR-596, hsa-miR-4435, hsa-miR-4298, hsa-miR-4766-5p, hsa-miR-1303, hsa-miR-4635, hsa-miR-4537, hsa-miR-6889-3p, hsa-miR-3622a-3p, hsa-miR-8485, hsa-miR-3187-3p, hsa-miR-329-3p, hsa-miR-197-3p, hsa-miR-3622b-3p, hsa-miR-4648, hsa-miR-4716-5p,
hsa-miR-1302, hsa-miR-548s, hsa-miR-1228-3p, hsa-miR-6131, hsa-miR-6769a-5p, hsa-miR-483-5p, hsa-miR-20a-3p, hsa-miR-6849-3p, hsa-miR-6769b-5p, hsa-miR-362-3p, hsa-miR-4732-3p, hsa-miR-4701-5p, hsa-miR-411-5p
